neuronal stem cell population maintenance
Gallus gallus, Gene Ontology annotations

Any process in by an organism or tissue maintains a population of neuronal stem cells.

Identifier: GO:0097150
Parent terms: is a stem cell population maintenance
Aspect: biological process
Evidence codes: IEA electronic annotation; ISS sequence or structural similarity

Genes annotated directly (1):
- CDH2 (cadherin 2): involved in, ISS; IEA

Genes annotated directly: involved in, IEA (9):
DLL1, HES1, HES5B, HESC, JAG1, MMP24, NOTCH1, PROX1, REST
